cellular morphology: abnormal
Candida albicans SC5314, Candida Genome Database phenotype annotations

The size or shape of cells.

Genes whose perturbation gives this phenotype (26):
- GNA1 (glucosamine 6-phosphate N-acetyltransferase): null, homozygous diploid, classical genetics, cell swelling and cell separation defects upon GlcNAc depletion PMID:10878139
- RAD54 (DNA-dependent ATPase): null, homozygous diploid, classical genetics, 20% of cells exhibit an elongated morphology reminiscent of pseudohyphae PMID:21951709
- CDC11 (septin): null, homozygous diploid, classical genetics PMID:12181342
- PMI1 (mannose-6-phosphate isomerase): null, homozygous diploid, classical genetics, in the absence of exogenous D-mannose, cells exhibit abnormal, swollen morphology and defect in cell separation PMID:7785330
- PHR2 (1,3-beta-glucanosyltransferase): null, homozygous diploid, classical genetics, abnormal morphology of both yeast-form cells and germ tubes at alkaline pH PMID:9315654
- RGA2 (Rga2p): reduction of function, heterozygous diploid, classical genetics, polarized growth is enhanced PMID:17093060
- CDC43 (protein geranylgeranyltransferase type I subunit): null, homozygous diploid, classical genetics, round, swollen and clumped cells with significantly fewer buds PMID:10633104
- EXO84 (exocyst subunit): repressible, heterozygous diploid, classical genetics, repressing conditions (shift from maltose to glucose), round, enlarged cells with wide necks and with some cells containing multiple nuclei PMID:24501427
- ABG1 (Abg1p): repressible, heterozygous diploid, classical genetics, budded daughter cells fail to separate; chains of cells of decreasing size are observed under condit PMID:15947201
- SID1: null, homozygous diploid, classical genetics, terminal phenotype before cell lysis is aberrantly shaped cells, often with pseudohyphae lacking sep PMID:42013161
- ELF1 (Elf1p): null, homozygous diploid, classical genetics PMID:9720054; null, heterozygous diploid, classical genetics, defect is less severe than that of homozygous null mutant PMID:9720054
- SMP3 (glycosylphosphatidylinositol-alpha 1,2 mannosyltransferase): repressible, heterozygous diploid, classical genetics, mutant forms aggregates containing abnormal, enlarged, and dead cells PMID:15470093
- ELM1: null, homozygous diploid, classical genetics, terminal phenotype before cell lysis is aberrantly shaped cells, often with pseudohyphae lacking sep PMID:42013161
- HSP90 (Hsp90 family chaperone): repressible, heterozygous diploid, classical genetics PMID:22090345
- PRA1 (Pra1p): null, homozygous diploid, classical genetics PMID:9440517
- CLA4 (serine/threonine protein kinase): null, homozygous diploid, classical genetics, Misshapen cells with multiple nuclei PMID:33051364
- CTR1 (high-affinity Cu transporter): null, homozygous diploid, classical genetics, defect is rescued by exogenous copper PMID:12777486
- TOP1 (DNA topoisomerase 1): repressible, heterozygous diploid, classical genetics PMID:9043115
- NBN1 (histone acetyltransferase): null, homozygous diploid, classical genetics, cells are enlarged and multibudded PMID:18685084
- CDC42 (Rho family GTPase): activation, heterozygous diploid, classical genetics, loss of polarity and abnormal septin bar formation PMID:17093060
- MYO5 (myosin 5): null, homozygous diploid, classical genetics PMID:12455956
- SRS1: null, homozygous diploid, classical genetics, terminal phenotype before cell lysis is aberrantly shaped cells, often with pseudohyphae lacking sep PMID:42013161
- PHR1 (Phr1p): null, homozygous diploid, classical genetics, abnormal morphology of both yeast-form cells and germ tubes at alkaline pH PMID:7823929
- VPS11 (tethering complex subunit): null, homozygous diploid, classical genetics PMID:12796286
- NDT80 (transcription factor): null, homozygous diploid, classical genetics, defects in cell separation PMID:20097739
- IPL1 (aurora kinase): repressible, heterozygous diploid, classical genetics, After 8 hr in non-permissive media (with glucose), enlarged, branched, terminal and complex multimeric cells PMID:31095812
